# pseudohypoparathyroidism type 1A

Organism: Rattus norvegicus
Source: Alliance of Genome Resources disease annotations
Evidence codes: IEA electronic annotation

A pseudohypoparathyroidism that characterized by shortening and widening of long bones located in the hand or located in the foot along with short stature, obesity, rounded face, and lack of responsiveness to parathyroid hormone that has material basis in a mutation resulting in loss of function of the Gs-alpha isoform of the GNAS gene on the maternal allele. This results in expression of the Gs-alpha protein only from the paternal allele.

Associated genes (2):
- Gnas (GNAS complex locus): implicated via orthology, IEA based on GNAS (Hsa), Gnas (Mmu), gnas (Dre)
- Pthlh (parathyroid hormone-like hormone): implicated via orthology, IEA based on Pthlh (Mmu)

Identifier: DOID:0080053
Synonyms: Albright's hereditary osteodystrophy; Albright hereditary osteodystrophy; Albright hereditary osteodystrophy with multiple hormone resistance; PHP1A; PHP IA; pseudohypoparathyroidism 1A
Parent terms: is a pseudohypoparathyroidism
